Organism: Danio rerio
Source: Gene Ontology annotations
Aspect: biological process
Evidence codes: IGI genetic interaction; IMP mutant phenotype

Genes annotated directly (2):
- fezf2 (FEZ family zinc finger 2): acts upstream of or within, IMP PMID:23533176
- otpb (orthopedia homeobox b): acts upstream of or within, IGI with ZFIN:ZDB-GENO-100427-8, ZFIN:ZDB-MRPHLNO-070531-5 PMID:23533176

GO term: mammillary body development
The progression of the mammillary body over time from its initial formation until its mature state. The mammillary body is a protrusion at the posterior end of the hypothalamus that contains hypothalamic nuclei.
Identifier: GO:0021767
Parent terms: is a animal gross anatomical part developmental process; part of diencephalon development; part of limbic system development
